LHX9
Homo sapiens, Harmonizome dataset Pathway Commons Protein-Protein Interactions

LIM homeobox 9. This gene encodes a member of the LIM homeobox gene family of developmentally expressed transcription factors. The encoded protein contains a homeodomain and two cysteine-rich zinc-binding LIM domains involved in protein-protein interactions. The protein is highly similar to a mouse protein that causes gonadal agenesis when inactivated, suggesting a role in gonadal development. Alternative splicing results in multiple transcript variants. [provided by RefSeq, Jul 2008] (NCBI Entrez Gene Database, 56956)

Link: http://www.ncbi.nlm.nih.gov/gene/56956
Set type: interacting protein
Association: protein-protein associations from low-throughput or high-throughput protein-protein interaction data
Measurement: association by data aggregation

Genes (3):
- LDB2 (LIM domain binding 2)
- SMAD2 (SMAD family member 2)
- SMURF1 (SMAD specific E3 ubiquitin protein ligase 1)
